microRNA set: N-terminal peptidyl-proline methylation (GO:0035568)
Species: Homo sapiens
Database: miEAA, GO Annotations indirect mature

microRNAs (29):
- hsa-miR-29a-5p
- hsa-miR-3622a-3p
- hsa-miR-3200-3p
- hsa-miR-1224-3p
- hsa-miR-124-3p
- hsa-miR-4674
- hsa-miR-3116
- hsa-miR-483-5p
- hsa-miR-6832-5p
- hsa-miR-4662a-5p
- hsa-miR-661
- hsa-miR-3622b-3p
- hsa-miR-10a-5p
- hsa-miR-1303
- hsa-miR-3149
- hsa-miR-7856-5p
- hsa-miR-6765-3p
- hsa-miR-411-5p
- hsa-miR-4433a-5p
- hsa-miR-4437
- hsa-miR-193b-5p
- hsa-miR-1915-5p
- hsa-miR-6504-5p
- hsa-miR-1226-3p
- hsa-miR-5685
- hsa-miR-6872-3p
- hsa-miR-562
- hsa-miR-3064-5p
- hsa-miR-4690-3p
